Organism: Homo sapiens
Source: Harmonizome dataset Reactome Pathways 2014
Set type: pathway

Genes (188):
PSMA4, PSME1, CPS1, MTRR, TPH2, SLC6A11, GCLM, SLC6A12, BHMT, DIO3, AMDHD1, TH, PSAT1, ARG2, SLC25A15, ACMSD, DDC, PSMC5, PSMB4, GAMT, AZIN1, IVD, TST, PSMA5, ARG1,
PSMD3, HPD, KYAT3, BCAT1, AHCY, GRHPR, SMOX, PYCR1, PSMB5, CKB, SLC25A21, SLC5A5, GCDH, SAT1, MTR, PSMB6, IDO1, AASS, DAO, AZIN2, PCBD1, AMD1, OAZ2, PSMA1, MTAP,
DBT, NAGS, HIBADH, PSMC1, GCLC, DLD, PSME2, PSMD10, BCKDHA, PSMB11, PSMD14, HAAO, IYD, HGD, PSMD4, PNMT, SUOX, ADI1, PSMD13, PSMC2, CKM, PAOX, PSMA8, PSMC3, PSMF1,
TMLHE, PSMA3, NQO1, ENOPH1, PSMA6, PSMA7, MCCC1, PSME4, DBH, PSMB10, HDC, PSMD2, SMS, KYNU, TPO, MRI1, CNDP2, SQOR, TAT, HAL, UROC1, PSMD5, HIBCH, DIO1, AADAT,
PSMD7, ETHE1, PSMB2, PHGDH, FAH, PSMD12, SLC25A10, PRODH, PSMA2, SLC25A2, TPH1, PSMC6, ACADSB, SLC6A8, ASL, CBS, ALDH6A1, ASNS, DIO2, ALDH4A1, SLC6A7, CDO1, OAZ1, TDO2, PSMD8,
ALDH9A1, PAH, PSMD6, PSMC4, CSAD, SHMT1, CTH, KMO, ASS1, AGXT2, ACAT1, OGDH, GOT2, GLUL, BCKDHB, CKMT2, OAZ3, GOT1, ASMT, ACAD8, AANAT, GPT, PSMD1, PSME3, OAT,
BBOX1, ALDH7A1, GATM, BCAT2, PSMD11, GPT2, CGA, GSTZ1, PSMB8, TSHB, QDPR, CKMT1A, PSPH, GLS, APIP, ALDH18A1, MCCC2, AUH, PSMB9, AGXT, MAT1A, OTC, IDO2, PSMD9, PSMB3,
DLST, AGMAT, HAO1, SRM, GLUD1, PSMB1, KYAT1, PSMB7, HSD17B10, AFMID, GLS2, FTCD, ODC1

Gene set: Metabolism of amino acids and derivatives
Link: http://www.reactome.org/PathwayBrowser/#/R-HSA-71291
